Disease: Sacral agenesis
Species: Homo sapiens
Database: DisGeNET, curated associations
UMLS: C0344490
Class: Congenital Abnormality

Associated genes (7):
- VANGL1 (VANGL planar cell polarity protein 1): score 0.70; CTD, GENOMICS_ENGLAND, ORPHANET; 1 papers
- FUZ (fuzzy planar cell polarity protein): score 0.60; GENOMICS_ENGLAND, ORPHANET; 1 papers
- TBXT (T-box transcription factor T): score 0.40; GENOMICS_ENGLAND; 1 papers
- ZIC3 (Zic family zinc finger 3): score 0.40; GENOMICS_ENGLAND; 0 papers
- VANGL2 (VANGL planar cell polarity protein 2): score 0.40; GENOMICS_ENGLAND; 0 papers
- PCSK5 (proprotein convertase subtilisin/kexin type 5): score 0.30; CTD; 1 papers
- GDF6 (growth differentiation factor 6): score 0.30; GENOMICS_ENGLAND; 1 papers
